Organism: Homo sapiens
Source: ChEA3 tissue library, skin
Content: genes co-expressed with the factor in samples of this tissue

Co-expressed genes (300):
PTMA, GEMIN2, RP4-609E1.2, PHF2, LIPT1, KDM2B, YTHDF1, ZNF826P, NAP1L2, PPM1B, LRIG2, ZBTB18, TNFRSF11A, CEACAMP6, PANK1, RP11-306K13.1, TRIM36, CCDC150, SRSF2, YTHDF2, RTN1, MMD, H3-3A, FABP5P11, GCH1,
AC008280.3, GPR18, SRRM1, PDCL, RMI2, AXIN2, ANKRD46, CTD-2287O16.1, CCL15-CCL14, CD1E, HESX1, MBTD1, ACADL, NPY1R, CD1A, TUSC1, RHNO1, CD9, SLC22A5, SH3BP2, LSM14A, HMGB1P18, RALA, RBM25, ZNF273,
HNRNPA0, AC024937.4, P2RY1, HIPK1, RP11-569G9.7, GLB1L3, P2RY14, CLDN8, GJA1, TSPAN13, CCDC152, RP11-193F5.4, NPTN, SOAT2, RAB14, CH507-9B2.9, ID4, PUS7, TIFA, CSF2RB, ZNF677, MTCO2P17, TRA2A, RP11-95I19.1, CNTD1,
HEY2, MIR1199, MYB, RERGL, TAF4, UBE2Q2P8, RP11-313I2.6, RAB6D, PHYHIPL, RAB40B, VANGL2, PPP4R3A, ZNF418, ZNF101, LRRC75A, YTHDC1, CHPT1, SLC30A9, MSRB1, MKRN1, MOSPD3, MTCO1P17, CLCN4, PCMTD1, CXCR4,
MRPL57P3, PTGDR, SIN3A, TCERG1, BCL11B, TSGA10, LDLRAD3, AC011043.1, RP11-665C16.8, PPP1R2, LY75, BICRAL, CCL14, SLC22A3, KMT2E, HEXD, SPRY1, SIAH1, RMI1, PCDHB4, RP11-139E19.2, MTCO3P8, ZDHHC23, OTUD1, AFF1,
ZNF497, PREPL, ZC2HC1A, CYYR1, HEATR5B, MTND5P26, ZBTB43, INSYN2A, MAT2B, CDX4, CARD8, RNF149, ZFAND6, C11orf71, MRFAP1L1, ITM2A, PHF10, ISCA1, ATP6V0A2, ARGLU1, N4BP2L1, AC092610.12, FKBP4P1, AL928654.7, UBE4B,
MTATP6P26, GCA, FSCN3, PPIG, GIPC2, PTPRO, TMPRSS11GP, TFDP2, TNFRSF13C, KIAA1143, BTC, CYP3A7-CYP3A51P, GATM, PPP6C, RABL2A, AK4, GABARAPL2, SLC19A2, RPS20, PLCD4, AUTS2, UVSSA, RAB6A, GLCCI1, OTUD7A,
MAP4K5, POLE2, CNTNAP3B, XK, MYLK4, EXOSC6, MT-CO3, HAL, ZNF726, CLCN3, OARD1, CA13, TFAP2C, AKAP8, C2orf69, AC025335.1, AC079150.2, CLEC2A, RP4-713B5.2, CHSY1, DLG5, NHLH2, PDCD4, RP11-445P17.6, HP1BP3,
RP11-35D5.4, RP11-463O9.1, RPL23, RPL12P25, CTDSPL2, AP000344.4, ADSS2, GTF2IP1, CLEC5A, ENDOU, SPAG16, ELOBP4, POLR2M, CD320, SS18L1, CDC37L1, ZNF711, KIF21A, TRIT1, PPP3CB, HMGN3, CTNNBIP1, UBE2E2, REEP1, RP11-693N9.2,
ATF7IP, ARHGEF35, ANGPTL5, CCR6, CCDC88C, DNAJB6, LSM11, EVI2B, AADACL2, COIL, KLRF2, GMCL1, CCDC117, RMND5A, ELAVL4, OR7E28P, PKP4, NEBL, ZRANB2, EBF2, PWWP2A, TET3, RP11-466G12.2, CLINT1, SLC71A3P,
MAP3K1, STK24, UNC5CL, WDR82P1, RP11-452N17.1, CTD-2290C23.1, RPL38, NDUFC2, PLEKHF2, GAL3ST4, RAB1A, MAFB, TRPC1, USP6, PPM1L, PSMD5, CLPX, FAM135A, NAB1, KLRA1P, ZBTB34, LRRC1, CTD-2542C24.14, SLC15A1, NFYC,
BMP7, WIF1, PRSS16, CDC42SE2, PARG, FAM153B, FAM76B, CPEB3, HOXA7, PROM2, EEF1AKMT2, LENG9, MTND6P18, ZNF431, ALG13, NPY5R, SHTN1, HNRNPH1, GPC2, TSPAN8, ZNF548, GLTP, PRRC1, ARIH2P1, GID8

Transcription factor: ZBTB46 (zinc finger and BTB domain containing 46)
